Organism: Homo sapiens
Source: Enrichr library DisGeNET
Set type: genes associated with a disease
Resource: https://www.disgenet.org

Genes (13):
- CYB5R3 (cytochrome b5 reductase 3)
- DLD (dihydrolipoamide dehydrogenase)
- CYP1A2 (cytochrome P450 family 1 subfamily A member 2)
- HBB (hemoglobin subunit beta)
- APRT (adenine phosphoribosyltransferase)
- HBA1 (hemoglobin subunit alpha 1)
- HSD17B6 (hydroxysteroid 17-beta dehydrogenase 6)
- TXNRD1 (thioredoxin reductase 1)
- PSEN1 (presenilin 1)
- G6PD (glucose-6-phosphate dehydrogenase)
- FANCD2 (FA complementation group D2)
- HBG2 (hemoglobin subunit gamma 2)
- CYB5A (cytochrome b5 type A)

Gene set: Methemoglobinemia
